Organism: Arabidopsis thaliana
Source: AGRIS AtRegNet (part 5 of 5)

DAP-seq targets, PMID 27203113, continued:
AT3G57000, ACX3, BAG3, AT3G02160, AT2G01440, NDPK2, AT3G53390, AT5G15546, AT1G05790, AT2G24750, AT4G15690, SFGH, AT3G22235, AT1G72125, HAC4, ACAT2, AT2G13770, AT4G06513, AT2G37420, AT4G31010, AT3G58940, BON2, SGR9, AT5G62900, OTP81,
AT3G43575, IAA34, AT2G40435, AT5G53010, LOX3, BAP1, FER3, AT3G19390, AT5G53030, UEV1D-4, AT1G14250, AT5G26150, APK1A, GNC, CYP716A2, LAC8, AT5G62580, DEG1, DAR7, AT5G53360, AT1G09510, AT5G37070, AT5G15570, AT5G08090, AT1G46120,
RBP47C, AT4G22440, RALFL33, AT3G03930, TCX2, ABCC5, TRM25, FLA12, AT2G03080, AT2G17880, AT3G23370, AT4G22460, AT3G50800, AT5G17070, AT4G22980, WTF1, MBD5, ABCC12, AT4G14900, AT3G17030, AT3G22072, AT3G30849, AT2G01680, AT4G12580, AT1G75090,
ARR3, RAB18, AT2G17540, AT3G48185, AGO1, AT5G52820, NPGR2, AT2G03260, AT1G65850, AT4G32924, AT2G27280, AT5G08760, SCRL15, AT4G08151, EMB2804, AT5G06570, AT5G17080, AT4G37820, AT1G30925, AT1G67930, DAZ2, CDF1, BGLU42, SCPL45, UCC1,
AT5G14370, RLP30, AT1G35150, AT5G21090, AT1G50730, AT1G47940, AT2G25130, AT1G77280, AT2G17630, AT4G17940, AT1G27280, AT2G36680, MIR172d, SHN3, AT3G06660, AT5G11770, AT4G31115, CPK2, AT3G46270, AT2G15180, AT2G44581, ACBP5, AT2G31820, TON1B, AT1G11915,
HAF01, ERF38, AT2G45520, MSRB4, AT2G31620, AT5G38710, AT1G77100, AT4G11500, PSAT, AT3G09930, AT1G28390, AT1G55170, CDKC2, AT5G47510, CAM2, AT4G01030, AT3G02710, AT3G54780, MRB1, AT5G34833, CDS1, NRT1:2, AT4G03890, HIT3, AT2G01780,
AT1G64870, VSR1, AT4G29990, FIP1[V], AT3G30330, AT5G63260, AT1G08440, AT5G59732, AT4G06697, AT1G33860, AGT2, AT3G13403, AT3G53310, AT5G66550, NSP4, AT1G20240, AT1G20132, AT5G36230, AT2G38152, PROPEP6, AT5G22530, IQD16, AT4G22870, AT5G27220, CSD3,
AT1G27120, AT5G20000, AT3G02468, AT1G70782, AT1G76010, IRX12, AT1G17200, AT2G32885, AT1G11950, AT5G56980, RALFL19, AT2G24700, MYB105, AT3G58090, AT3G29792, AT5G11290, AT4G21910, AT2G14080, AT3G14970, AT3G54500, AT3G06035, ABCB19, COX6B, TBL12, TIFY7,
GILT, AT5G41550, ALL1, SFR2, SBT4.13, AT2G33220, ENODL4, AT4G18596, AT3G51870, AT3G17670, AT5G56452, AT1G78820, EDR2, AT3G22470, AT5G26130, AT5G35450, AT2G39850, AT5G65920, MES12, JAR1, XTH33, AT4G08053, SD2-5, AT2G37070, AT3G56060,
AT4G36820, AT4G18840, AT1G19750, OEP37, AT5G35740, BAG6, AT2G30310, PDF1B, HDS, AT2G20440, AT3G11280, AT1G55280, AT4G04547, SK42, TAF11, PYL7, AT2G37160, AT1G78172, PAP1, ABCG37, ATRER1A, AT5G44150, AT3G26935, AT1G01910, AT1G23990,
CYP81D1, APRL5, PLC2, AT5G28465, AT3G05150, AT5G24040, AT4G33060, AT2G25380, AT2G25305, ENP, AT3G53580, LHCB4.2, AT3G05510, AT4G33110, AT4G13600, AT5G05830, AT2G25964, AT1G80890, AT2G17320, LURE1.2, AT2G13230, AT3G14220, BGLU44, AT1G33080, AT2G12900,
AT5G11720, AT4G28400, PRE5, AT1G28630, MIR867, AT2G17670, BAN, CTF2A, AT1G06250, AT3G01710, CLE40, NAKR3, AT1G73875, AT1G28990, AT1G68907, HIK, AT5G47060, AT5G60350, AT3G43430, AT5G38130, AT1G19025, AT3G03960, RPS6, AT5G30450, AT3G10200,
AT3G42380, MIOX1, CCB4, AT5G13230, HCS2, AT4G25660, FVE, LOG8, AT2G34540, AT3G24710, EXO70E2, COPT6, RABA1e, AT5G09700, STI, AGO9, AT4G26180, MYB22, AT1G67650, AT5G27410, XCP1, NTMC2T5.2, AT-HF, AT5G16040, UCNL,
AT3G02030, RGTA2, AT5G05320, SAC51, MYB9, AT5G10235, AT2G19880, AT5G28625, AT3G10910, AT4G11876, AT3G42622, AT2G02700, WIP3, AT1G05136, AT2G25480, NAC083, AT1G51030, AT4G19140, AT5G22080, AT1G12667, GAE5, MIM, AT5G49400, AT5G39890, CYP71B22,
RFC3, AT3G56030, HISN5B, CYCH;1, AT4G07524, LBD2, HCF244, AT2G31520, AT1G54070, SAL2, AT3G60961, pEARLI4, AT3G03726, AT2G16200, RUP2, ACT8, AT2G12170, AT5G49170, AT4G10790, AT4G34780, AT2G44300, AT3G46920, CHR23, AT5G49690, AT1G48870,
RPA70C, AT5G45095, AT1G16290, INT4, AT5G27970, PIP2;5, OBE1, AT1G18540, AT5G19270, CSN6B, AT4G33860, AT4G02120, AT5G02450, AT2G36470, AT3G27900, AT2G46600, XCP2, AT3G01705, TIP4;1, AT4G17440, NOP56, AT1G33270, AT1G24310, ATL9, AT5G29562,
AT3G27325, BXL3, SAUR28, AT1G51790, AT2G20830, AT1G78990, UGT71C2, AT3G58130, AT5G13181, SRD2, AT2G26511, AT2G47210, JRG21, AT4G31360, DAU2, AT2G28050, PP2CA, THI2.1, CLE6, PUB18, CYP5, AT3G12965, MIR426, HK3, AGL16,
ABO6, ANAC026, AT1G67420, AT1G14340, AT5G50130, AT1G08390, AT4G01130, AT1G43580, AT1G72690, WOX1, AT3G11180, AT3G03360, scpl35, AT1G50575, AT2G04940, LON1, AT5G58090, AT4G25770, MIR396b, AT5G10946, AT1G75370, AT1G28150, AT1G26750, PUM5, c-NAD-MDH3,
FRS12, AT4G22090, TUB4, AT1G26390, KCS13, AT5G25265, AT2G21220, AT4G26550, AT1G76910, TPPG, AT1G12810, AT1G15200, AT3G08750, BNQ2, PAL1, TPP2, AT3G10590, ICR1, ROPGEF1, AT3G54440, AT1G31080, SIP3, PAB6, IYO, AT3G13662,
AT5G15640, AT3G28611, AT4G22650, AT4G03710, AT1G05740, AT3G51450, GONST3, CYP721A1, AT4G26450, AT1G69950, AT2G05720, AT5G16567, AT1G53760, AT5G24879, AT3G02220, POR C, RR20, TRM23, AT1G53180, AT5G43530, AT1G56420, AT5G44360, AT1G25275, AT4G19970, ATL4H,
AT1G75760, NHX8, AT5G34780, MBP1, AT5G32450, PKp3, AT1G36840, EMB25, AT2G19300, BXL2, MIR169e, UMAMIT37, AT4G09620, AT2G43150, AT5G67050, AT5G17000, RALFL21, XLG1, AT1G48960, AT1G34270, AT4G15640, AT4G14740, ATARCA, AT2G02148, AT1G34530,
ECR1, AT3G28560, AT5G10150, AT5G51840, AT3G14560, ROPGEF9, SUC2, AtMT4a, AT1G22890, AT5G43410, AT4G32380, ADS2, AT3G61020, AT4G23840, TRM19, MIR844, UGT78D2, PAP22, APG2, ORA59, AT5G18420, ATRZ-1A, TPPI, AT3G28923, AT3G42783,
AT1G48540, AT4G35530, GPS1, LZF1, AT4G17512, AT4G07812, AT4G04313, AT4G40011, AT3G60410, GSL04, AT4G00580, AT5G18525, CRK37, AT5G02570, VHA-A2, PARP1, CYP711A1, AT5G57625, TIM50, AT3G21965, CER2, LCV1, AT4G16010, AT5G07810, AT5G64380,
AT3G03670, AT4G27900, VAD1, AT2G45340, AT2G03932, SOB3, HB23, EXPA11, AT3G30748, AT3G43352, AT1G67590, VSP1, EXPA7, AGP31, AT1G67280, AT3G47210, AT3G26820, AT4G34265, AT2G19420, BIGYIN, AT3G22220, AT5G57150, NRAMP4, COR47, AT2G43210,
AT4G15420, AT4G17080, AT5G11130, AT1G28540, AT3G49770, AT3G49230, AT2G28510, BETA-OHASE 2, MYB74, TLP1, AT3G26580, AT3G45400, AT5G11340, AT4G26600, VEL2, AT2G04080, SAMC1, AT1G67570, NGA2, AT5G51800, AT2G34280, KAN2, mMDH1, AT3G62080, AT2G13070,
IDL3, AT4G11860, AT2G13160, MPI7, PRXCA, RARE1, PUR4, AT1G21540, AT4G37560, AT4G01390, AT4G04392, AT1G72190, UTr7, AT5G02970, AT1G52610, AT4G22217, AT5G40000, AT3G03440, AT3G09320, ERF6, AT1G66260, AT4G37570, RLP19, AT2G29628, AT4G19610,
AT2G31902, CR88, AT4G08030, AT4G19095, CID3, AT5G65660, AGP30, AT4G23271, AT5G63820, AT3G50620, CP5, AT4G39404, CHIL, ALG10, NP2, AT5G43420, MYB64, AT1G33050, TAFII15, AT1G72100, AT2G38150, scpl44, CDPK2, AT5G35160, AT1G24250,
AT4G33440, BMY2, AT5G12940, AT2G27420, AT3G21290, AT2G39670, AT1G18382, AT1G29840, AT1G64890, SHN1, iPGAM1, AT3G21210, WRKY23, AT5G60980, AT2G31100, AT3G54310, AT1G15450, AT4G33560, AT5G63640, OFP18, LHB1B1, AT1G49475, AGD2, AT4G33900, AT5G54150,
AT4G40050, AT2G13180, AGL56, AT3G55700, AT5G06260, POK, AT2G15670, AT4G28360, TBL25, WNK2, AT1G36210, AT5G32950, AT1G62880, SPT42, ECA4, SWEET9, AT3G61755, AT3G07115, SR34, AT1G51350, AT4G19980, AT1G26510, AT3G46901, AT2G11080, AT2G31800,
AT1G73040, KU70, SLP2, AT1G61830, TRM13, ABCC2, AT1G75960, RIN2, AT3G02370, AT1G47565, GRF5, EPF2, AT1G43200, AT5G64830, AT3G22100, AT4G07934, AT1G79390, AT5G45640, JP630, AT4G00500, AT2G22370, AT2G19460, AT2G39500, AT1G10455, AT5G44260,
PDS3, NHX1, AT2G35080, AT2G17810, AT3G13590, AT1G49032, AT5G26090, AT4G22240, AT4G34412, AT3G12590, CIPK5, AT3G57400, AT2G15420, AT1G44414, sks4, AT1G32570, RTFL8, AT3G19620, AT4G02850, AT5G51390, ROPGEF14, FDM4, AT2G23210, AT2G32220, AT5G07360,
AT2G06500, AT2G33720, HLL, AT3G15800, BSL1, AT3G21933, AT1G54020, AT5G47540, AT2G22590, SULTR4;1, SWEETIE, AT1G56040, AT4G05073, AT1G27435, AT1G23940, TIM8, AT1G27220, GH9A3, scpl38, AT3G43670, AT2G18090, AT1G01630, GUT15, AT4G05360, AT1G49250,
ARK2, AT5G55056, alpha-ADR, AT3G23330, AT5G67000, FBS2, UNE17, CDS5, AT1G12380, AT4G25250, AT2G32430, AT5G26810, AT2G07290, HSF A4A, AT4G12830, DAU1, DXPS1, DEG12, AT1G28447, AT4G31615, MCM9, AT5G06190, AT3G20620, AT5G17980, PEN1,
GulLO2, AT5G49370, AT3G54925, DCP5, AT1G03100, AT4G10925, TSB2, AT5G33255, AT5G58200, AT2G13851, SAPX, AT1G43675, AT5G51170, AT3G59580, AT5G07505, AT5G41540, CRF2, GPX3, ASAT1, AT2G15025, AT1G29070, AT2G14460, AT1G31990, ATG18G, SELT,
RLP56, AT1G04210, DCL1, CYTC-1, AT1G71810, AT3G04000, AT3G30705, GSTL3, AT3G61010, AT1G75460, GLYR1, AT1G18415, AT3G58760, AT5G34925, ST2A, AT1G05650, AT1G53780, AT1G56085, bZIP5, AT1G67680, AT5G58160, AT3G27180, PBCP, AT1G45015, AT5G55460,
QUL2, AT1G65481, AT1G15090, AT2G03910, PPR40, AT1G62301, AT1G49360, ROC1, LGT8, CYCB1;3, AT5G58790, AT2G32645, AT1G43030, AT1G60110, MIR166a, AT1G66920, AT5G49350, AT3G16610, AT5G61865, AT4G03816, AOS, NAC053, RPS18C, AT2G11830, OFP13,
AT5G42720, AT4G37240, AT5G48440, AT1G16025, AT3G11960, AT5G18730, AT1G30080, sks14, NPQ7, AT2G43420, AT5G67620, AT5G13980, AT2G33440, PDE247, AT1G11280, ANT1, AT4G12670, AT2G36630, AT3G21590, AT2G34170, AT4G17370, AT1G04490, AT3G12587, AT1G31835, AT5G15050,
RAB7B, AT3G04200, AT3G06920, AT2G28053, AT3G58630, WAV2, AT4G06619, AT1G71690, AT2G40580, AT5G22480, ATX1, MBF1C, AT3G43840, AT1G31150, AT5G15581, PAD4, TPS8, ZIP2, AT5G18350, AT3G62820, ATKRS-1, FRS8, MYBL2, RAC6, AT1G48830,
AT5G52380, PGM2, PAP6, AT2G16990, AT3G53320, PM-ANT, AT2G14510, HGO, ATSAC1, AT2G27360, ABCE1, AT3G61490, AT3G59450, AT4G28915, AT5G14690, AT2G36180, AT3G33160, AT5G15080, AT5G21970, AT1G23170, AT5G08240, AT3G52360, AT5G56410, AT2G22900, STL2P,
CYP705A4, AT5G12410, AT1G02960, TAT3, MLP423, AT3G42540, TUA4, AT1G70985, AT3G63210, AT3G50050, AT3G08947, AT2G20420, AGL42, AT1G58060, AT5G35113, AT1G62090, ATPMEPCRC, AT5G54700, ATK2, EOL1, AT5G30207, AT4G36600, AT1G64140, PCR1, AT1G18900,
AAE12, CDSP32, DDL, AT1G70010, AT1G48800, AT1G27090, AT3G24190, AT3G44704, AT4G24130, AT2G18360, AT1G63835, HSP17.4, AT1G29770, GATA27, AT1G72540, NMT2, AT1G10300, AT1G34090, AT5G14710, TT8, TTL1, AT5G20950, CYP714A2, AlaAT1, AT5G01740,
AT4G29276, KCS19, EYE, GASA6, AT2G07699, AT1G20925, PIP1A, AT3G60965, AT3G20850, GATA29, BRXL4, NPG1, TET17, AT4G34600, SCPL7, CML41, ACX4, AT2G17960, RTFL21, CYP96A15, AT4G19239, AT4G27380, ROXY1, HDR, EIF3C,
TCL2, GH9B11, AT5G28060, AT5G37410, MBD13, CSLD1, RWA1, WNK6, AT4G25885, AT3G10840, UBC14, AT5G38510, SLAH3, AT4G15430, AT1G62305, AtIPCS3, RHM3, AT5G29380, AT5G56590, SIGA, AGL14, AT3G09580, AT4G27450, AT5G21105, AT3G28295,
AT5G34602, AT3G02590, Iqd4, RPS2, DUF9, AT4G39675, ZPR1, AT5G37960, AT1G65900, AT1G67010, AT3G14140, CYP714A1, AT2G38695, AT3G01450, AT4G17453, AT1G10585, AT2G37870, AT3G58165, AT2G47480, PIF4, AT4G01460, GRF7, AT1G61540, WRKY40, ACP1,
AT3G11130, AT1G52060, ATG10, AT5G15400, AT2G31580, AT4G11030, AT4G38810, AT1G64490, AGL29, AT1G76840, AT4G11000, AT3G19370, GLX1, ESP4, LpxK, AT5G24130, AT5G60460, AT1G77746, LCR69, AT5G42660, QRT1, AT3G22520, MYB97, AT2G03690, AT5G37840,
AT1G27480, AT5G64342, AT3G22020, AT3G06690, AT3G53250, AT1G08750, NAC070, DJ1A, PnsB1, AT3G29620, LOX6, NRPB9A, KCR2, scpl23, ABCG20, Fes1C, PHT1;3, EMB3103, SZF1, ROPGEF6, AT1G55440, AT1G78550, AT1G14430, HHP2, IQD24,
AT1G13350, AT3G47140, AT5G06120, AT3G49100, AT3G28915, ABCC10, AT1G31690, AT3G42545, AT5G01470, AT3G50764, AT3G42360, AT2G38950, AT1G30600, AT5G58150, AT5G14700, AT4G25300, AT5G37360, AT1G14260, AT1G11090, RBP47A, AT1G36600, AT1G11125, AT2G14190, AT5G22690, HSP91,
AT5G43822, PME3, AT2G42690, RPS10B, AT2G02680, AT5G44680, AT2G44798, DCP5-L, AT4G18320, AT3G06180, SFH12, FD, CYP71B6, AT4G17914, RPS1, PERK7, HSFC1, AT3G60340, NPR1, CLPP4, AT1G25570, LCR22, AT4G01505, AT2G38100, PHR2,
AT3G19810, TPPJ, NHX2, AT4G26483, WDR5a, AT5G28237, UGT84A2, NUDT24, AT4G32420, BPM6, BRU6, AT5G60610, QUA3, AT2G06040, AT4G30800, AT4G06568, AT3G08030, AT1G29025, ATBFRUCT1, AT2G11720, ATGSTF13, AT5G07572, AT5G48650, Phox1, MORF3,
SQE6, AT5G17270, AT3G55650, AT4G35985, AT4G19220, AT2G01210, LON4, AT2G02835, AT2G42050, AT1G54926, AT1G20770, AT4G29690, AT1G13200, AT1G59770, AT2G14045, NF-YB5, AT3G50230, AT1G40103, AT1G53290, HAT3, AT4G37130, AT4G27720, BAG1, AT3G59890, AT5G17700,
AT4G18905, RH36, AT5G15815, RGP2, AT2G42550, AT3G55840, RR18, AT1G31950, AT1G78995, AT3G29050, AT5G64640, LGT5, AT5G44585, AT1G52910, AT5G28053, AT3G52950, AT3G32940, EXO70G1, AT4G31000, OBP2, AT3G54680, HA11, AT4G35750, AT1G20970, CIPK9,
AT2G19400, CLE2, scpl31, AT3G01830, SDC, GSK1, AT3G49310, ABF3, AT3G47200, AT1G11040, AT4G09690, AT2G31930, TBP1, AT1G48095, AT1G17450, AT4G26060, SR45a, SEP2, AT4G04100, AT1G28240, WRKY11, AT5G16680, PUP11, AT4G12640, EBF1,
NRPB4, PDIL5-2, BR6OX2, AT5G52540, CLO4, AT4G38100, WAK2, AT2G16220, MRH1, AtCaN2, CDEF1, UNE5, AT2G33520, AT2G10600, AT1G61660, ALPHA-SNAP1, AT2G37780, AT1G77090, AT3G62270, AT1G74250, VSR2, AT4G10060, TOM22-I, AT1G34405, AT3G51670,
BKI1, SDD1, AT5G48430, HK5, LWD2, AT4G26210, AT4G24840, APPB1, AT1G53220, AT4G09644, AT2G15610, NAC047, AT5G35796, AT3G11640, AT1G31040, AT1G19290, AT1G15150, TH1, AT4G10490, AT5G19165, AT1G67520, HAI2, AT1G62780, AT3G06220, AT1G56130,
AT5G58800, HAM3, ACR5, AT2G01160, AT5G16700, CUC3, GulLO7, EDA30, AT1G48740, AT1G18700, AT3G21300, PSAF, AT4G16560, AT5G47530, CYP709B3, AT3G49950, COAD, AT1G63310, AAE15, PHYC, DGAT3, AT1G10865, AT1G68200, AT5G13655, AT4G14980,
AT5G14770, AT1G68140, AT3G28855, UGT71C5, PER64, ICK3, AT1G80570, AT3G19100, RD21A, PEX10, MRPL11, AT3G21120, AT5G49743, AT3G28830, TAF6B, AT2G04750, AT5G28760, AT2G41960, ALE1, AT3G10540, LSH5, UGT76C1, AT4G28160, CBL9, iqd32,
PFK4, AT4G18490, CYP94D1, AT2G13363, BPM2, AT4G34103, AT1G77270, AT1G43722, AT1G13310, AT5G45360, RABA5b, AT3G45620, PRD1, AT1G51990, XTH15, PDLP7, LACS4, AT1G75060, GPX1, AT5G06060, DXPS3, MFDX1, AT5G45560, AT5G51500, EMB2421,
RHS6, E1 ALPHA, MTM2, LCR23, ACX6, AT4G08895, WRKY34, PERK2, SUMO5, AT1G77765, AT1G30740, AT4G24140, AT1G29380, AT5G27750, RLP45, AT1G14460, AT5G28850, ROD1, AT5G02740, AT5G23035, LHCB2.1, AT5G28644, UBP1, AT1G34097, AT5G20440,
AT2G12970, AT4G16550, CDC6, AT5G35930, NAC101, AT3G48140, AT1G72110, SPHK2, AT1G21740, AT1G78922, FH3, AT3G15548, AT1G09245, AT5G18850, AT4G19580, AT2G26100, TGG3, AT2G15345, AT2G13590, AT5G38250, APT5, PI4K GAMMA 4, IP5PI, PEI1, TRM20,
AT5G14090, AT1G21695, SEC5A, APEM9, AT4G33180, GLN1;4, AT4G30230, ASG8, AT1G36927, AT1G20640, AT5G13940, AT2G07000, HSK, AT1G80430, AT4G02055, PUB26, THAS1, CA2, DEG4, AT2G04360, GSTU8, AT2G28620, AT1G32090, TOM40, LBD20,
PHT1;9, ACBP1, AT2G26110, AT1G04000, AT5G10130, NAP5, SPS2F, AT4G04525, AT4G03200, AT3G46890, AT2G35450, AT2G23440, OFP15, AT4G20040, AT3G10526, AT4G13110, CDC45, AT5G41710, FTSH12, GAMMA CA2, EMB976, AT3G30832, AT2G20100, SOL1, AT1G58040,
EMB2762, MIR159c, AGO6, AT1G23140, AT1G12890, scpl3, COP8, PBD1, AT5G03110, AT5G05200, AGL41, NHX3, AT5G26620, AT1G68400, AT1G67160, AT3G55550, AT4G26820, AT5G16470, AT3G22723, AT5G59260, MYB101, ARR15, AT5G45850, CYP71A22, AT1G10330,
AT5G07940, AT4G39380, AT1G32045, TBL20, AT1G28260, GGPS6, LBD37, AT1G71840, AT1G03180, AT1G54575, AT1G28660, ENODL22, AT1G27550, AT4G03876, AT5G06610, AT1G19860, TOC33, AT5G03858, WOX11, AT5G40595, ATG18C, UMAMIT4, ESC, AT5G55330, GLR2.2,
AT4G22620, UGT84A1, AT2G37510, AT1G63860, CAF1b, AT1G61050, AT1G66760, AT4G30620, AT5G02890, AT2G37020, AT3G52500, VAG2, AT1G12805, ABCG39, AT3G52740, AT4G25635, AT4G30470, AT1G47885, AT3G19895, SHV3, AT2G24550, GRF8, AT3G60270, AT3G20555, BAM7,
AT5G23610, AT2G30600, AT4G31740, SRO5, AT5G52882, HEME2, URO, AT4G24204, FLK, DRM3, AT1G10410, NTMC2T6.2, GTR2, WRKY53, TAF12, GSR2, AT4G32620, AT1G21580, FAR4, AT3G55890, AT1G16700, AT3G10845, AT4G11175, RGTA1, AT1G33200,
AT1G12990, AT2G43630, AT4G25680, TCP16, BSH, AT3G30814, AT3G54510, AT1G78020, AT2G05441, AMT1;4, FRO5, AT4G00895, AT3G10760, UNE10, DGS1, AT4G30460, EIF2, RAV2, AT3G53940, TPX1, UKL5, AT2G46810, AT1G32760, AT1G43502, FKBP53,
AT3G29636, AT1G72240, AT1G58561, iqd15, QWRF2, APC4, AT2G19240, ARF11, PLDP2, AT5G07800, AT2G16980, FUS5, ARL1, AT1G67150, ELC, PEPR2, RSH2, AT5G54375, LSH6, AT1G23220, NUDT21, PBS2, AT1G60150, AT2G17064, AT4G20095,
AT5G60680, AT5G31758, AT2G10540, AT5G32925, TGG1, AT1G52315, AT2G16860, AT5G03620, SCL3, AT5G57123, AT3G11390, AT1G67410, AT1G53039, GSH2, DSPTP1, AT2G19825, BCA4, AT5G44980, IPK2BETA, AT2G19410, AT2G04260, AT1G13940, AT3G45790, AL5, CYP78A9,
AT5G63550, UXS4, NDL2, ABCG7, PHO1, AT5G50290, AT3G56780, AT5G35935, AT1G55100, AT2G37980, AT1G49550, AT5G22320, AT3G32968, AT1G50870, CPSF73-II, HAP2, AT1G58025, ACT3, EMB3143, AT5G44306, AT5G66500, AT5G66720, AT1G16270, AT5G23250, SCAMP3,
SWEET3, APL, AT2G03810, EXO70E1, AT1G50630, AT1G50190, MIR156a, AT3G61270, AT4G04130, AT2G23940, AT3G13175, AT3G30460, AT1G50410, AT2G44820, ML1, AT1G36445, MCM2, AT3G59680, RSZ22, MUR1, AT4G04440, GH9B5, AT1G34360, HKL3, AT2G25920,
AT4G07507, MIR862, AT1G51290, BIOF, AT5G51490, AT3G15040, AT1G02030, NBR1, AT2G36650, NAMT1, AT5G59450, AT2G36130, AT1G21530, AT3G58300, AT3G07820, AT4G18670, AT1G62950, AT1G76920, AT2G05760, AT5G16590, AT4G08072, AT5G63085, ARA12, SSL2, RA-5,
AT3G51540, AT5G15948, CLC-F, PUT2, AT1G80440, AT5G10820, KUP6, AT2G25565, SRF8, AT3G45935, SUF4, AT1G65750, AT1G36580, AT5G23480, AT4G36590, AT5G01210, FY, ATCRT1, AT1G77405, CYP705A19, AT1G56423, AT2G43220, MIR156e, AT2G18770, TAF15b,
PFS2, AT1G37030, CYP707A1, AT3G01311, G6PD3, AT5G07030, KCS15, AT2G24240, AT2G39490, AT3G30778, PTAC14, AT3G42320, AT5G65850, AT3G30742, CKI1, AT4G01935, AT1G63340, AT2G17115, PSD, AT1G69470, MIR319a, KIN11, AT5G53770, NDL3, AT4G25020,
LARP1a, AT2G13420, ATA27, AT2G36724, AT5G25290, AT1G47650, AT1G52560, UNE7, CTL2, HIT1, AT1G69526, AT5G05570, AT4G01140, AT4G02420, AGY1, ATRPAC42, EXO70H1, LCBK1, AT5G41460, AT5G46850, AT5G15070, AT3G56200, AT3G21215, ATRAD17, AT1G20280,
AT4G31240, WRKY31, SPCH, AT4G08450, AT2G38500, AT3G27520, LOG1, AT2G11775, QWRF8, AT2G32170, AT4G30540, AT5G40810, AT5G48210, TUB1, AT5G06280, EMB3011, IDD14, AT5G14035, FPA, AT1G10820, ABCF1, AT1G25530, F8H, STY1, RAP2.10,
MYB30, AT4G31250, STZ, AT1G62095, VLN3, AT5G62650, AT2G22660, PBC1, AT1G47520, AT5G39770, XTH5, RTFL5, PP2A-2, UMAMIT31, CAX5, AT3G28750, CRH1, TBL10, emb1507, GA2OX8, AT1G23340, CYP78A5, AT4G36080, AT5G33439, CIPK26,
HB4, AT2G12730, ATECP31, ddf2, CHY1, AT3G42047, MLO11, HPR3, AT3G08610, AT3G57770, PDLP3, AT5G59660, AT4G31310, AT5G42940, LUL1, AT3G22550, AT1G68070, SIP4, AT4G22190, APK2A, AT2G04420, SHM4, AT5G41494, SYN3, AT5G28150,
AT3G33083, AT5G15040, ARR9, AT5G51180, AT5G53135, TIM23-2, AT1G75170, AT1G65550, AT1G18180, MC2, AT2G27535, RIC3, AT1G66310, DMS3, AT2G06912, AT1G04425, XTH7, RPT2, GC2, AT3G52320, AT3G07710, AT1G01840, RRC1, OPS, AT1G24735,
DRIP1, AT3G15160, AT1G18160, NRPA1, EIN3, AT1G09390, AT1G14950, MIR2111a, AT5G23520, AT5G24430, 5PTASE11, AT2G21930, CYP76C3, JAL33, AT5G38100, SGT, OPCL1, AT1G03070, AT1G16830, RbcX1, ZFP5, PEL3, AT3G32050, ACX1, AT3G11110,
GASA2, AT2G06460, AT1G70160, RMI1, AT2G05995, AT5G19340, AT2G37900, AT1G61310, AT1G20065, ACO1, HCD1, PYL5, SHA1, HSPRO2, AT5G58610, AT1G64572, EXPA6, ARP4, AT5G64120, BBX12, AT5G47980, AZG2, AT3G62490, SSL3, AT1G10610,
AT1G21680, UBQ8, AT2G41020, AT3G60690, MES19, AT1G32950, AT1G26916, AT5G40382, EGL3, AT1G67910, AT2G32235, AT5G36080, AT5G15270, AT3G06520, AT5G26360, AT3G31360, AT1G63870, PUM9, AT5G27560, AT3G23950, AT5G26600, AT1G46048, KIN2, AT5G23989, AT3G43546,
AT3G08650, AT3G59850, MHX, CSLB04, MLO10, EXT3, ATOZI1, AT3G48950, AT1G19310, UPS5, AT5G10190, AT5G24200, WRKY58, AT1G51440, AT1G31310, CYP706A2, ATMRK1, AT1G52110, AT4G12950, AT3G45720, AT5G11242, TIM44-2, WRKY18, AT4G03305, CYP76C1,
AT5G21005, AT4G14820, AT1G26140, Y14, AT3G43760, AT2G32630, LIL3:1, scpl47, AT3G06590, PAA2, BIG, AT3G47965, SRF5, AOC3, ABCG33, PLA-I{gamma}1, MIR160b, AT1G07080, NSP2, E2F3, SNL1, RCN1, LCR50, AT3G06470, AT2G41130,
SLOMO, MAKR2, AT1G33670, AT4G06590, AT5G16740, BSK5, AT4G29790, AT1G56290, MYB28, AT1G18470, CYP77A9, ITPK1, AT4G00700, AT1G57790, OST1, RAD4, SAP18, AT1G51670, AT5G19172, MYB111, RS2Z33, CDS2, AT4G08264, AT1G66940, AT5G03370,
AT3G05936, WIP4, AT1G27200, AT3G61300, AT1G29710, AT4G23760, AT5G54950, AT1G21340, AT4G30370, ATPMEPCRD, AT2G21310, AT3G33178, AT2G13150, RIPK, AT5G57480, AT5G04045, AREB3, AT5G60280, AT5G59700, AT3G42835, AT4G17910, AT2G01275, AT5G25950, MT2B, IPT1,
AT5G33422, AT3G26480, CZF1, SS3, AT2G20060, AT1G05370, OZF1, AT5G57770, emb2734, cPT9, RD21B, SEX1, AT2G29670, AT3G16270, AT4G01920, AT3G33010, AT1G74780, AT1G31270, AT5G66310, BAG2, AT3G25130, RLP57, USPL1, AT4G05630, AT3G46183,
GAMT1, AT2G20320, MAD2, AT1G06720, AT1G52347, SCRL9, FAF3, AT5G38540, BARD1, AT2G34585, AT1G80230, ICE1, AT2G27900, AT3G13432, ABA1, AT2G44010, WAKL10, AT4G36140, AT3G56670, TIP, AT1G73350, MYB41, AT3G23620, AT4G38030, AT3G01572,
HST, AT2G28360, AT5G66600, AT1G59950, AT3G43580, G6PD1, VND7, AT4G39560, AT4G08101, OFP14, CCoAOMT1, AT3G13880, AT3G07280, AT1G53410, AT4G28570, CEP2, ATM2, AT1G61255, SAC8, PRMT1A, AT3G51750, AT1G78500, AT2G06715, AT5G24593, U6-1,
AT4G14230, AT3G15090, AT1G29000, AT4G28420, MSH3, AT3G57540, AT1G18950, YUC10, EIN2, Hsp81.4, TRM8, MEI1, HERK2, AT4G02555, SK2, NMD3, GSTF3, AT3G02910, DAZ1, AT4G10990, AT1G65500, AT2G04200, BGLU25, CYP81D7, AT3G10610,
AT1G06100, AT1G59570, XTH32, AT4G35295, AT1G77640, VPS54, AT1G20940, SULTR1;1, WRR4, PUR5, AT3G52860, GALS2, ABCG18, ST4B, TUB6, AT5G06330, KCO5, AT4G17960, AT1G10310, FIB2, AT3G29650, GSH1, AT4G03500, AZI1, ABCG14,
EMB2719, AT4G03873, ACI1, PNG1, AT3G47341, GCN2, AT5G51190, AT4G19800, CLPB2, AT1G49690, AT4G16880, AT3G03150, AT1G09310, AT5G13210, ABCG4, AT2G41451, AT1G09160, AT1G14688, AT1G77810, AT3G62455, AT1G02190, ECIP1, AT5G66820, AT1G52100, PSRP2,
AT1G28030, AT1G15900, AT2G36810, RABG1, AT5G05050, TMN1, AT1G17910, AT1G45904, ACHT1, AT2G41473, MYB70, AT5G18940, AT3G09950, AT5G60330, AT4G11120, AN, AT3G18560, RRF, PPC1, AT1G07476, AT3G18870, CW9, GPX6, AT3G25080, AT5G12850,
AT1G36105, AT3G16990, AT1G56540, AT3G61770, emb1644, AT3G03341, AT5G13380, ACC2, AT1G24510, AT4G16765, AT3G63450, AT1G22910, AT4G09190, AT1G77840, AT1G48190, LCR63, AT4G08395, AT3G46840, EMB3113, AT1G29620, WAT1, AT5G26840, AT4G04230, AT1G16480, AT5G61090,
AT5G20670, AT1G78140, AT3G26470, AGL8, AT5G28487, MIR860, AT1G70720, AT4G37550, LCR72, LHCB4.3, AT1G42690, AT2G06235, AT3G04750, GLU2, AT1G52211, SYN1, NEF1, AT4G28440, AT1G64430, AT2G37520, PLDBETA2, AT2G33780, AT3G10912, AT1G76330, NLP1,
AT1G78095, UCN, AT5G53700, AT3G46540, AT1G29820, AT5G43140, AT5G47180, AT2G16240, PSS1, AT5G26020, PAR1, SPDS3, AT5G66675, AT5G53380, AT5G42645, BOP2, AT4G10930, VCL1, AT5G45240, FBA4, AT2G36520, AT1G59660, TFIIIA, AT2G28680, RSY3,
AT5G12890, AT3G46760, CYP72C1, NHX5, RPT2a, UBC6, AT1G27670, SPD1, AT1G63430, AT1G74910, AT5G04680, AT4G20310, AT3G63380, DMR6, MCM10, AT3G18530, AT3G21470, PRN, RBP47C', AT4G01897, AT2G02060, AT2G48020, AT3G01940, FMO GS-OX1, AT1G33785,
AT2G04845, AT5G20370, AT3G60980, UNE4, CNGC12, AT3G19010, AT1G33055, GL3, CIL, AT3G30770, AT1G15870, CRK14, PRHA, AT3G07320, ADA2B, AT3G43835, CFM2, AT2G31080, AT5G01300, AT4G13000, SWEET16, AT1G79070, AT2G42750, AT1G20530, AT5G35950,
AT1G31335, AT2G26390, AT5G10625, AT3G21140, AT3G30420, AT1G06002, AT4G19430, DABB1, PyrD, THY-2, AT1G35370, NAC028, CLE26, AT1G25422, AT1G30710, AT5G25050, AT3G08630, AT5G64341, MAKR1, AT1G15630, AT5G01750, FIP2, ATMPK13, RLP13, AT1G20870,
SAR1, DGK5, AT3G42660, AT3G15740, AT4G07990, PBS3, ROPGAP3, NAC017, AT1G43575, AT1G48090, AT1G45238, AT3G21540, SCAR4, AT5G55690, AT5G49760, AT2G36770, UBC34, AT5G44320, AT1G76510, AT5G10580, AT1G54445, CYC3B, RAT5, sks12, AT5G11070,
AT3G43220, MYB17, emb2386, AT4G00870, AT3G06130, AT3G52550, AT4G32330, ARF14, PUM4, AT5G08340, PLP8, AT5G24760, AT4G09480, AT1G24080, AT4G08160, AT2G20330, AT3G18350, SMZ, A/N-InvC, VAMP728, PCFS4, AT2G26270, CRK19, AT3G60440, RGXT1,
XYL1, RBX1, AT1G24095, AT1G14500, AT4G02360, AXR3, AT5G64430, ARP5, AT2G25760, AT3G54470, AT3G08505, AT3G24517, AT4G38780, KICP-02, AT5G66580, MES18, TY1, CDS4, AT4G30130, AT4G14190, AT3G53370, FUS6, SWA1, AT4G16750, AT2G24020,
P1R1, RBOHB, AT4G29640, AT4G03920, AT5G61610, NF-YA8, AT4G32360, ALMT9, MSRB2, CYP71B4, MIOX4, AT4G06638, AT5G51740, CLC-D, SUS6, AT4G22660, SPL12, UVH6, AT1G48670, AT1G23460, KEA5, PHYB, MGP1, AT4G06676, AT1G43630,
SIB1, ARC3, LCR11, AT5G34851, AT3G61280, AT1G10900, AT5G45950, TDP1, AT5G11560, AT5G06660, KEG, AT1G57600, AT4G17250, ZFP4, ATMDAR2, GA2OX7, AT3G28570, AT3G25270, AT1G54120, AT4G31530, KCS2, AT3G21490, CYC1BAT, SK5, AT3G62560,
AT3G59765, AT1G54095, AT2G33160, AT5G08250, AT3G48400, AT5G12050, AT4G07452, AT2G18969, AT1G04540, AT4G28380, SYP72, AT3G20380, LysoPL2, AT1G01540, PCAP1, HHP1, GSA1, AT1G33970, AT5G13250, ASA2, DEG11, AT1G67390, AT1G36060, AT5G41800, CIPK8,
AT1G64330, AT4G25235, NIC2, AT1G31450, AT4G10320, AT4G18690, AT3G44170, FOP1, MYB26, CBP20, CRK33, AT5G01670, AT1G09650, MEE18, AT3G13910, AT3G51990, RLP18, AT1G29270, AT5G58110, AT3G06778, AT1G76120, AT4G10370, AT4G34588, PEX14, AT3G04270,
AT1G33811, GulLO4, AT5G14280, AT2G15800, AT2G43450, AT5G45700, AT2G18690, HCC1, AT2G22420, NFC5, AT4G15990, CYP71B28, AT2G19120, AT1G71500, AT5G51530, AT3G08020, AT2G46200, AT4G36230, MYB121, AT3G15480, AT5G17570, CIB5, AT1G73230, MLO9, AT1G32880,
AT2G18150, AT4G29050, AT2G31790, MAX2, AT5G21100, AT1G69760, AT1G66220, AT1G61770, AT2G28060, TIM9, VEP1, MIR166d, AT2G28540, LPA3, AT4G05590, RRS1, AT3G46340, ACS, AT2G13295, AT1G71110, AT1G69572, AT3G50590, AT2G31810, ESE2, GSTU5,
AT5G36290, CYP71B7, AT1G53050, AT2G03140, XTH12, AT4G12530, AT3G17800, AT1G73950, AT4G03823, AT3G11690, AT4G10000, SNRK2-8, CRF10, AT4G32930, ARD3, AT5G43950, NTMC2T2.1, AT3G44630, TAO1, AT3G60910, PMEAMT, SMU1, SNRK2.3, AT2G40316, AT2G32795,
PDE345, AT1G57690, AT5G59990, CYP715A1, REV, AT1G26990, AT1G76600, AT3G07260, AT5G52660, AT3G05250, APG5, AT2G46572, KCS6, AT1G37110, CRF4

Transcription factor: SPL9 (AT2G42200)
